Organism: Oryza sativa
Source: Plant Cell Marker DataBase (part 1 of 3)
Tissue: leaf

Markers, experimental evidence (2):
- LOC_Os02g24080: PMID 17380428, DOI: https://doi.org/10.1016/j.jgg.2021.06.001
- LOC_Os02g31140: PMID 21954461

Markers, scrna-seq evidence (4151):
LOC_Os08g06360, LOC_Os08g41100, LOC_Os10g40730, LOC_Os03g18810, LOC_Os03g08500, LOC_Os04g41540, LOC_Os06g50230, LOC_Os03g10930, LOC_Os01g55050, LOC_Os03g47740, LOC_Os12g33020, LOC_Os03g30130, LOC_Os01g74190, LOC_Os10g07450, LOC_Os07g22950, LOC_Os09g29200, LOC_Os05g04510, LOC_Os04g51794, LOC_Os10g42090, LOC_Os06g10690, LOC_Os01g24070, LOC_Os02g01960, LOC_Os04g30420, LOC_Os07g47201, LOC_Os04g50176,
LOC_Os03g22340, LOC_Os01g56270, LOC_Os03g05730, LOC_Os03g38790, LOC_Os11g35020, LOC_Os07g13810, LOC_Os12g12170, LOC_Os11g05370, LOC_Os10g42610, LOC_Os04g40080, LOC_Os06g40150, LOC_Os01g26070, LOC_Os03g21640, LOC_Os03g30570, LOC_Os05g01110, LOC_Os12g42884, LOC_Os01g73170, LOC_Os02g30810, LOC_Os05g02740, LOC_Os03g57349, LOC_Os01g73890, LOC_Os04g44890, LOC_Os01g01369, LOC_Os11g09180, LOC_Os02g57540,
LOC_Os07g10970, LOC_Os09g15330, LOC_Os12g08564, LOC_Os02g49440, LOC_Os12g43110, LOC_Os07g37350, LOC_Os09g20980, LOC_Os05g19370, LOC_Os09g20820, LOC_Os02g13100, LOC_Os05g06330, LOC_Os09g23160, LOC_Os03g26460, LOC_Os05g45210, LOC_Os07g01300, LOC_Os03g05740, LOC_Os05g40300, LOC_Os02g57240, LOC_Os07g44350, LOC_Os02g40500, LOC_Os01g54940, LOC_Os03g22370, LOC_Os02g14000, LOC_Os04g47220, LOC_Os01g19820,
LOC_Os03g11550, LOC_Os11g42500, LOC_Os01g06510, LOC_Os12g43630, LOC_Os01g72810, LOC_Os12g09570, LOC_Os03g22890, LOC_Os02g33110, LOC_Os05g08554, LOC_Os05g14240, LOC_Os05g14860, LOC_Os08g43470, LOC_Os03g57910, LOC_Os07g01950, LOC_Os11g10460, LOC_Os08g39560, LOC_Os01g19740, LOC_Os01g60790, LOC_Os07g36170, LOC_Os01g09300, LOC_Os08g30730, LOC_Os06g49770, LOC_Os02g44860, LOC_Os08g02050, LOC_Os04g35280,
LOC_Os05g29920, LOC_Os03g18570, LOC_Os05g34760, LOC_Os03g19680, LOC_Os05g34180, LOC_Os01g16240, LOC_Os01g41610, LOC_Os07g39210, LOC_Os07g42450, LOC_Os11g02150, LOC_Os01g64310, LOC_Os09g10204, LOC_Os02g13370, LOC_Os08g41830, LOC_Os08g05890, LOC_Os02g33550, LOC_Os04g39360, LOC_Os02g47840, LOC_Os07g12630, LOC_Os01g67700, LOC_Os08g39490, LOC_Os08g34270, LOC_Os02g10720, LOC_Os02g58730, LOC_Os06g30370,
LOC_Os03g21210, LOC_Os03g22180, LOC_Os06g49430, LOC_Os03g21490, LOC_Os11g02400, LOC_Os07g26110, LOC_Os01g60600, LOC_Os05g46510, LOC_Os02g41650, LOC_Os04g02530, LOC_Os10g36030, LOC_Os07g37310, LOC_Os06g04650, LOC_Os12g36680, LOC_Os03g15033, LOC_Os01g60960, LOC_Os08g10100, LOC_Os04g17100, LOC_Os04g58730, LOC_Os02g15230, LOC_Os05g40950, LOC_Os10g21230, LOC_Os01g73234, LOC_Os06g21270, LOC_Os08g38440,
LOC_Os06g12790, LOC_Os10g39130, LOC_Os08g38880, LOC_Os01g71300, LOC_Os08g36994, LOC_Os05g12490, LOC_Os02g33230, LOC_Os06g09910, LOC_Os12g25630, LOC_Os05g27730, LOC_Os07g25420, LOC_Os05g48020, LOC_Os01g08860, LOC_Os08g04340, LOC_Os12g12260, LOC_Os12g08770, LOC_Os02g42440, LOC_Os06g39240, LOC_Os05g51480, LOC_Os02g09590, LOC_Os05g41370, LOC_Os06g02420, LOC_Os01g57100, LOC_Os03g13750, LOC_Os11g02240,
LOC_Os08g40140, LOC_Os04g28390, LOC_Os12g42430, LOC_Os02g54140, LOC_Os01g51890, LOC_Os07g30020, LOC_Os10g28050, LOC_Os04g59450, LOC_Os09g32976, LOC_Os12g28015, LOC_Os09g19700, LOC_Os02g40514, LOC_Os05g42424, LOC_Os11g31900, LOC_Os03g32314, LOC_Os05g48900, LOC_Os05g04170, LOC_Os05g37950, LOC_Os11g24610, LOC_Os01g05064, LOC_Os09g38320, LOC_Os06g28524, LOC_Os03g55720, LOC_Os08g40790, LOC_Os02g11720,
LOC_Os01g68770, LOC_Os08g07960, LOC_Os02g36870, LOC_Os06g06160, LOC_Os09g01960, LOC_Os10g26990, LOC_Os07g45400, LOC_Os02g33070, LOC_Os10g02270, LOC_Os08g43670, LOC_Os11g05410, LOC_Os02g57854, LOC_Os02g46830, LOC_Os03g57420, LOC_Os03g02920, LOC_Os02g48150, LOC_Os02g51410, LOC_Os07g41590, LOC_Os10g41550, LOC_Os06g04020, LOC_Os08g29570, LOC_Os09g20830, LOC_Os10g33680, LOC_Os01g26920, LOC_Os03g56820,
LOC_Os03g17810, LOC_Os03g58940, LOC_Os05g29020, LOC_Os07g07990, LOC_Os10g37980, LOC_Os03g09290, LOC_Os05g32474, LOC_Os08g02340, LOC_Os03g05270, LOC_Os03g13520, LOC_Os02g16909, LOC_Os10g39450, LOC_Os03g05520, LOC_Os01g53079, LOC_Os08g02080, LOC_Os06g46799, LOC_Os05g29000, LOC_Os09g11460, LOC_Os06g48570, LOC_Os08g32130, LOC_Os01g58335, LOC_Os05g41080, LOC_Os07g40580, LOC_Os03g16030, LOC_Os11g47610,
LOC_Os03g02680, LOC_Os01g57460, LOC_Os06g50120, LOC_Os09g35860, LOC_Os01g72130, LOC_Os12g37650, LOC_Os08g28680, LOC_Os06g11630, LOC_Os04g48850, LOC_Os06g22030, LOC_Os10g40290, LOC_Os05g38610, LOC_Os10g41520, LOC_Os02g42940, LOC_Os05g01950, LOC_Os02g02340, LOC_Os12g03040, LOC_Os03g16700, LOC_Os04g40300, LOC_Os01g16190, LOC_Os04g38330, LOC_Os08g45030, LOC_Os06g08530, LOC_Os02g31874, LOC_Os03g02960,
LOC_Os08g33710, LOC_Os09g34100, LOC_Os01g16550, LOC_Os11g38920, LOC_Os05g38530, LOC_Os05g44170, LOC_Os10g39470, LOC_Os06g08720, LOC_Os01g37750, LOC_Os02g05440, LOC_Os08g06010, LOC_Os05g51240, LOC_Os01g66120, LOC_Os06g13880, LOC_Os06g51390, LOC_Os02g56130, LOC_Os06g48780, LOC_Os02g10500, LOC_Os03g15960, LOC_Os02g21250, LOC_Os11g13890, LOC_Os05g30860, LOC_Os11g11780, LOC_Os08g44250, LOC_Os03g18400,
LOC_Os03g52780, LOC_Os07g01660, LOC_Os05g49030, LOC_Os03g08100, LOC_Os07g15880, LOC_Os07g08070, LOC_Os04g58090, LOC_Os08g04250, LOC_Os01g18070, LOC_Os02g51770, LOC_Os01g65600, LOC_Os01g70140, LOC_Os05g50570, LOC_Os02g18480, LOC_Os03g09210, LOC_Os02g33820, LOC_Os03g16020, LOC_Os04g16866, LOC_Os11g06740, LOC_Os09g20260, LOC_Os05g09400, LOC_Os03g13380, LOC_Os01g12830, LOC_Os08g04310, LOC_Os03g53020,
LOC_Os03g17180, LOC_Os04g52370, LOC_Os05g02220, LOC_Os11g48040, LOC_Os01g06560, LOC_Os08g02410, LOC_Os03g02310, LOC_Os12g41700, LOC_Os02g10480, LOC_Os04g16970, LOC_Os05g14180, LOC_Os10g34710, LOC_Os03g01810, LOC_Os01g66990, LOC_Os01g65220, LOC_Os02g37420, LOC_Os01g71980, LOC_Os01g69900, LOC_Os02g03450, LOC_Os03g28330, LOC_Os03g58480, LOC_Os06g50840, LOC_Os04g56430, LOC_Os10g33040, LOC_Os05g42020,
LOC_Os04g46970, LOC_Os02g09460, LOC_Os08g38960, LOC_Os04g48060, LOC_Os08g44450, LOC_Os11g09710, LOC_Os03g49480, LOC_Os05g04210, LOC_Os08g01930, LOC_Os07g19060, LOC_Os05g45320, LOC_Os01g62760, LOC_Os01g42430, LOC_Os07g26940, LOC_Os08g08210, LOC_Os09g31260, LOC_Os08g19670, LOC_Os02g43600, LOC_Os01g48370, LOC_Os09g38110, LOC_Os03g62490, LOC_Os10g36200, LOC_Os01g61670, LOC_Os03g02080, LOC_Os03g06980,
LOC_Os08g06070, LOC_Os08g29710, LOC_Os10g02040, LOC_Os12g24080, LOC_Os07g05580, LOC_Os03g02070, LOC_Os05g49160, LOC_Os03g08490, LOC_Os01g11240, LOC_Os04g32590, LOC_Os01g37480, LOC_Os06g44034, LOC_Os03g50540, LOC_Os04g23140, LOC_Os06g12150, LOC_Os02g51700, LOC_Os10g25400, LOC_Os02g06650, LOC_Os12g37690, LOC_Os03g54890, LOC_Os12g24020, LOC_Os02g32250, LOC_Os10g36760, LOC_Os07g04530, LOC_Os07g49280,
LOC_Os05g44070, LOC_Os04g53994, LOC_Os04g54430, LOC_Os03g18130, LOC_Os07g11490, LOC_Os02g43700, LOC_Os09g27830, LOC_Os03g61260, LOC_Os02g45120, LOC_Os09g30486, LOC_Os03g62430, LOC_Os06g14370, LOC_Os06g14510, LOC_Os03g42799, LOC_Os08g28860, LOC_Os05g33290, LOC_Os07g08960, LOC_Os12g39860, LOC_Os07g08880, LOC_Os04g44400, LOC_Os01g54730, LOC_Os08g01380, LOC_Os01g55570, LOC_Os04g56730, LOC_Os03g02730,
LOC_Os01g72290, LOC_Os02g04490, LOC_Os11g03920, LOC_Os05g29030, LOC_Os11g01600, LOC_Os05g31744, LOC_Os05g34540, LOC_Os03g60100, LOC_Os10g37420, LOC_Os11g38520, LOC_Os07g29600, LOC_Os11g43620, LOC_Os12g38270, LOC_Os08g13690, LOC_Os01g10210, LOC_Os06g05010, LOC_Os10g08930, LOC_Os08g14570, LOC_Os04g52260, LOC_Os03g10030, LOC_Os11g02379, LOC_Os03g52630, LOC_Os12g10784, LOC_Os01g48390, LOC_Os04g31804,
LOC_Os01g41120, LOC_Os03g11100, LOC_Os04g46220, LOC_Os05g03174, LOC_Os01g09510, LOC_Os03g58850, LOC_Os05g06470, LOC_Os08g09250, LOC_Os04g21110, LOC_Os04g40950, LOC_Os03g49700, LOC_Os03g51530, LOC_Os12g36910, LOC_Os05g08420, LOC_Os07g38300, LOC_Os05g27530, LOC_Os07g47670, LOC_Os07g47780, LOC_Os05g01690, LOC_Os04g52504, LOC_Os05g41440, LOC_Os03g04750, LOC_Os02g47140, LOC_Os02g13660, LOC_Os05g48310,
LOC_Os10g37670, LOC_Os04g36810, LOC_Os12g05050, LOC_Os01g40260, LOC_Os10g17940, LOC_Os12g08850, LOC_Os03g43860, LOC_Os09g38560, LOC_Os01g56880, LOC_Os06g01630, LOC_Os01g70190, LOC_Os05g15520, LOC_Os12g32630, LOC_Os07g22504, LOC_Os07g37650, LOC_Os02g50540, LOC_Os04g32480, LOC_Os06g35970, LOC_Os09g32150, LOC_Os04g54870, LOC_Os06g27560, LOC_Os06g39750, LOC_Os02g52960, LOC_Os01g43140, LOC_Os02g55060,
LOC_Os05g33240, LOC_Os03g31170, LOC_Os01g37980, LOC_Os05g41180, LOC_Os03g47960, LOC_Os05g30810, LOC_Os07g44090, LOC_Os04g15550, LOC_Os07g08410, LOC_Os02g55880, LOC_Os09g39550, LOC_Os11g47570, LOC_Os12g34010, LOC_Os04g31910, LOC_Os02g28720, LOC_Os01g52730, LOC_Os04g46450, LOC_Os01g62820, LOC_Os07g26000, LOC_Os04g02830, LOC_Os04g42134, LOC_Os01g14980, LOC_Os03g57500, LOC_Os03g04600, LOC_Os05g08640,
LOC_Os02g54820, LOC_Os01g42980, LOC_Os01g67500, LOC_Os05g01444, LOC_Os02g50270, LOC_Os08g04460, LOC_Os05g46360, LOC_Os03g58430, LOC_Os01g40690, LOC_Os05g02820, LOC_Os06g33810, LOC_Os06g19690, LOC_Os08g02370, LOC_Os02g40080, LOC_Os03g42110, LOC_Os05g11140, LOC_Os02g37862, LOC_Os05g06720, LOC_Os03g04470, LOC_Os04g55850, LOC_Os05g33400, LOC_Os02g46380, LOC_Os09g05030, LOC_Os08g43580, LOC_Os05g37830,
LOC_Os08g33920, LOC_Os12g28590, LOC_Os03g60370, LOC_Os05g51630, LOC_Os02g40860, LOC_Os01g32380, LOC_Os02g57600, LOC_Os12g37060, LOC_Os09g33670, LOC_Os05g10740, LOC_Os03g08250, LOC_Os07g46930, LOC_Os03g56790, LOC_Os06g42000, LOC_Os09g16330, LOC_Os09g15770, LOC_Os09g36270, LOC_Os02g51030, LOC_Os03g41390, LOC_Os10g37340, LOC_Os05g38160, LOC_Os10g33910, LOC_Os04g26910, LOC_Os12g44000, LOC_Os04g46280,
LOC_Os01g08600, LOC_Os07g28280, LOC_Os01g64090, LOC_Os10g03540, LOC_Os04g43490, LOC_Os09g34230, LOC_Os03g63860, LOC_Os08g13430, LOC_Os07g40320, LOC_Os01g11414, LOC_Os06g05060, LOC_Os02g07840, LOC_Os03g07870, LOC_Os03g55730, LOC_Os12g05040, LOC_Os01g07390, LOC_Os05g41030, LOC_Os01g60410, LOC_Os02g56270, LOC_Os02g09140, LOC_Os06g37010, LOC_Os08g37370, LOC_Os05g33730, LOC_Os05g27660, LOC_Os10g38489,
LOC_Os10g42190, LOC_Os02g37830, LOC_Os08g04800, LOC_Os07g47660, LOC_Os03g18454, LOC_Os12g10750, LOC_Os01g05170, LOC_Os03g06390, LOC_Os07g24190, LOC_Os05g05830, LOC_Os04g49450, LOC_Os07g15490, LOC_Os07g08030, LOC_Os04g46400, LOC_Os01g41430, LOC_Os05g26820, LOC_Os08g44770, LOC_Os12g32992, LOC_Os12g07550, LOC_Os05g35800, LOC_Os04g45900, LOC_Os01g37090, LOC_Os11g34300, LOC_Os05g05670, LOC_Os12g13400,
LOC_Os11g02440, LOC_Os06g05080, LOC_Os02g46962, LOC_Os04g38900, LOC_Os07g44400, LOC_Os07g33650, LOC_Os01g69250, LOC_Os09g20650, LOC_Os03g40920, LOC_Os03g21840, LOC_Os06g10890, LOC_Os02g50350, LOC_Os01g11480, LOC_Os01g09080, LOC_Os03g48390, LOC_Os01g66840, LOC_Os01g13200, LOC_Os02g21660, LOC_Os06g43660, LOC_Os02g04860, LOC_Os01g61780, LOC_Os05g45440, LOC_Os06g13870, LOC_Os01g50030, LOC_Os04g44600,
LOC_Os10g25600, LOC_Os03g63420, LOC_Os07g43530, LOC_Os04g32860, LOC_Os01g08380, LOC_Os02g07890, LOC_Os07g33660, LOC_Os03g05750, LOC_Os01g68790, LOC_Os05g41480, LOC_Os01g42470, LOC_Os04g43824, LOC_Os09g32240, LOC_Os08g33460, LOC_Os07g12200, LOC_Os05g46620, LOC_Os03g20670, LOC_Os04g40874, LOC_Os11g40140, LOC_Os01g53620, LOC_Os10g42420, LOC_Os08g38900, LOC_Os06g45090, LOC_Os04g48830, LOC_Os12g01940,
LOC_Os09g20579, LOC_Os09g33520, LOC_Os12g36194, LOC_Os04g44820, LOC_Os04g58580, LOC_Os01g55770, LOC_Os05g01050, LOC_Os08g39300, LOC_Os01g54350, LOC_Os02g47000, LOC_Os08g44210, LOC_Os08g26870, LOC_Os03g53070, LOC_Os10g42940, LOC_Os05g23720, LOC_Os12g42090, LOC_Os01g54670, LOC_Os06g33880, LOC_Os07g43060, LOC_Os11g20790, LOC_Os01g16960, LOC_Os03g22740, LOC_Os07g46590, LOC_Os04g44530, LOC_Os06g07540,
LOC_Os03g21800, LOC_Os09g38740, LOC_Os05g02200, LOC_Os12g42850, LOC_Os05g04630, LOC_Os05g48960, LOC_Os03g29260, LOC_Os01g07200, LOC_Os01g47300, LOC_Os03g44300, LOC_Os03g10060, LOC_Os02g04130, LOC_Os01g58350, LOC_Os01g43080, LOC_Os08g36910, LOC_Os02g34860, LOC_Os03g18910, LOC_Os01g42870, LOC_Os08g40200, LOC_Os04g36620, LOC_Os01g41660, LOC_Os02g32580, LOC_Os03g41200, LOC_Os05g19000, LOC_Os02g18850,
LOC_Os08g23810, LOC_Os03g41080, LOC_Os02g26794, LOC_Os03g15380, LOC_Os06g13030, LOC_Os12g07580, LOC_Os04g32320, LOC_Os07g48280, LOC_Os06g22690, LOC_Os03g15730, LOC_Os07g37240, LOC_Os06g39708, LOC_Os01g71000, LOC_Os10g42100, LOC_Os02g16490, LOC_Os03g08170, LOC_Os02g57670, LOC_Os07g12890, LOC_Os01g34390, LOC_Os01g21180, LOC_Os06g17440, LOC_Os06g05120, LOC_Os01g15970, LOC_Os06g11610, LOC_Os04g55520,
LOC_Os08g29669, LOC_Os04g13210, LOC_Os12g38000, LOC_Os03g59220, LOC_Os03g15050, LOC_Os08g39080, LOC_Os11g33120, LOC_Os05g41110, LOC_Os09g32810, LOC_Os05g49140, LOC_Os05g41640, LOC_Os12g37419, LOC_Os06g22380, LOC_Os12g40570, LOC_Os12g02310, LOC_Os09g39730, LOC_Os05g47870, LOC_Os07g11290, LOC_Os05g01230, LOC_Os07g40250, LOC_Os08g04110, LOC_Os03g40180, LOC_Os12g02094, LOC_Os12g32284, LOC_Os01g74580,
LOC_Os06g48750, LOC_Os03g37970, LOC_Os05g01310, LOC_Os05g36340, LOC_Os04g21320, LOC_Os04g47250, LOC_Os10g39760, LOC_Os03g63480, LOC_Os01g09560, LOC_Os03g58130, LOC_Os06g05440, LOC_Os01g57110, LOC_Os01g46980, LOC_Os07g12730, LOC_Os06g45860, LOC_Os06g36160, LOC_Os05g49200, LOC_Os06g10810, LOC_Os02g54060, LOC_Os06g42490, LOC_Os03g56380, LOC_Os08g25590, LOC_Os01g61760, LOC_Os07g37030, LOC_Os03g61330,
LOC_Os02g03100, LOC_Os01g49510, LOC_Os03g29920, LOC_Os08g42370, LOC_Os07g02940, LOC_Os02g08380, LOC_Os03g10340, LOC_Os09g16510, LOC_Os02g18820, LOC_Os04g52130, LOC_Os09g11230, LOC_Os03g10370, LOC_Os06g22820, LOC_Os03g19020, LOC_Os12g37910, LOC_Os03g52730, LOC_Os02g10230, LOC_Os01g47262, LOC_Os08g02030, LOC_Os08g09690, LOC_Os05g33570, LOC_Os07g02350, LOC_Os10g33130, LOC_Os05g32220, LOC_Os03g27280,
LOC_Os02g08480, LOC_Os09g20630, LOC_Os11g06170, LOC_Os03g22830, LOC_Os01g39380, LOC_Os03g50340, LOC_Os05g19570, LOC_Os03g08270, LOC_Os05g36270, LOC_Os10g36550, LOC_Os01g08660, LOC_Os10g14011, LOC_Os05g22970, LOC_Os05g28280, LOC_Os04g39380, LOC_Os01g62420, LOC_Os01g49350, LOC_Os01g12000, LOC_Os03g16460, LOC_Os01g52810, LOC_Os01g59680, LOC_Os11g02300, LOC_Os06g05020, LOC_Os01g43844, LOC_Os01g08670,
LOC_Os01g01700, LOC_Os01g70110, LOC_Os06g38470, LOC_Os05g28010, LOC_Os03g60400, LOC_Os01g66420, LOC_Os01g66610, LOC_Os09g32010, LOC_Os07g37550, LOC_Os02g35690, LOC_Os12g06220, LOC_Os02g54770, LOC_Os05g06760, LOC_Os06g46450, LOC_Os05g45100, LOC_Os07g27870, LOC_Os02g53160, LOC_Os07g07470, LOC_Os12g11830, LOC_Os06g51480, LOC_Os03g53360, LOC_Os09g17740, LOC_Os02g06700, LOC_Os01g03330, LOC_Os01g42770,
LOC_Os01g72900, LOC_Os12g34524, LOC_Os05g32670, LOC_Os03g08440, LOC_Os02g57280, LOC_Os06g04460, LOC_Os03g10890, LOC_Os10g26640, LOC_Os03g54050, LOC_Os07g35290, LOC_Os08g17680, LOC_Os06g47544, LOC_Os02g32120, LOC_Os05g26954, LOC_Os03g08450, LOC_Os04g42910, LOC_Os04g38390, LOC_Os07g36210, LOC_Os01g62300, LOC_Os01g43580, LOC_Os08g04230, LOC_Os02g56030, LOC_Os12g26044, LOC_Os09g21770, LOC_Os01g42010,
LOC_Os03g09880, LOC_Os03g60900, LOC_Os06g41590, LOC_Os02g33140, LOC_Os05g30940, LOC_Os03g05690, LOC_Os04g51120, LOC_Os02g10200, LOC_Os03g49440, LOC_Os06g21330, LOC_Os06g46950, LOC_Os03g20530, LOC_Os03g64170, LOC_Os09g36830, LOC_Os06g09679, LOC_Os03g15020, LOC_Os11g39220, LOC_Os02g16880, LOC_Os03g53800, LOC_Os03g46640, LOC_Os02g11859, LOC_Os07g39720, LOC_Os03g26970, LOC_Os05g02760, LOC_Os07g37730,
LOC_Os08g36150, LOC_Os02g03710, LOC_Os02g10050, LOC_Os02g09490, LOC_Os10g21268, LOC_Os02g47980, LOC_Os08g36480, LOC_Os01g50720, LOC_Os01g19450, LOC_Os03g16740, LOC_Os03g10755, LOC_Os12g26880, LOC_Os02g03860, LOC_Os06g45300, LOC_Os06g50000, LOC_Os06g46680, LOC_Os01g31360, LOC_Os03g12020, LOC_Os04g35534, LOC_Os08g44840, LOC_Os04g06590, LOC_Os02g37060, LOC_Os01g12464, LOC_Os04g45480, LOC_Os04g31924,
LOC_Os05g38170, LOC_Os02g48840, LOC_Os08g44200, LOC_Os01g34700, LOC_Os12g29760, LOC_Os01g52240, LOC_Os09g37910, LOC_Os12g23200, LOC_Os01g09246, LOC_Os05g03480, LOC_Os03g56220, LOC_Os02g37120, LOC_Os06g15760, LOC_Os03g04020, LOC_Os09g24660, LOC_Os07g09150, LOC_Os12g02200, LOC_Os02g17250, LOC_Os12g32580, LOC_Os09g24690, LOC_Os08g40530, LOC_Os06g10020, LOC_Os10g06540, LOC_Os05g01510, LOC_Os04g33860,
LOC_Os08g06280, LOC_Os10g38206, LOC_Os07g04500, LOC_Os01g56680, LOC_Os04g38310, LOC_Os06g23430, LOC_Os11g45990, LOC_Os05g48890, LOC_Os03g13730, LOC_Os07g40710, LOC_Os05g01700, LOC_Os02g46680, LOC_Os10g40550, LOC_Os03g55930, LOC_Os02g30210, LOC_Os06g20820, LOC_Os02g55140, LOC_Os02g10780, LOC_Os04g35240, LOC_Os04g40870, LOC_Os07g46690, LOC_Os06g44210, LOC_Os02g01360, LOC_Os10g10700, LOC_Os05g13904,
LOC_Os02g52280, LOC_Os02g54650, LOC_Os04g45370, LOC_Os01g04020, LOC_Os08g40230, LOC_Os01g73880, LOC_Os02g05480, LOC_Os05g39070, LOC_Os02g56020, LOC_Os01g51010, LOC_Os06g03640, LOC_Os08g44510, LOC_Os01g13030, LOC_Os02g41590, LOC_Os03g40194, LOC_Os01g43320, LOC_Os03g07430, LOC_Os02g42450, LOC_Os09g32080, LOC_Os02g50040, LOC_Os06g46000, LOC_Os06g40090, LOC_Os07g01930, LOC_Os03g08834, LOC_Os10g41410,
LOC_Os04g12720, LOC_Os11g36050, LOC_Os03g22790, LOC_Os01g56890, LOC_Os01g59150, LOC_Os02g42690, LOC_Os02g38392, LOC_Os04g46830, LOC_Os08g02120, LOC_Os08g10410, LOC_Os01g73310, LOC_Os02g45320, LOC_Os03g16040, LOC_Os02g43670, LOC_Os12g13590, LOC_Os11g42960, LOC_Os07g37740, LOC_Os01g65370, LOC_Os12g09580, LOC_Os07g32570, LOC_Os09g13920, LOC_Os09g29660, LOC_Os05g06310, LOC_Os03g03900, LOC_Os07g37420,
LOC_Os12g13380, LOC_Os06g15360, LOC_Os05g06290, LOC_Os01g32780, LOC_Os05g35720, LOC_Os03g03500, LOC_Os09g38500, LOC_Os12g04020, LOC_Os12g38360, LOC_Os07g46510, LOC_Os07g02000, LOC_Os11g05780, LOC_Os03g13740, LOC_Os09g28050, LOC_Os06g03690, LOC_Os06g36400, LOC_Os02g33000, LOC_Os01g63420, LOC_Os05g35260, LOC_Os03g57050, LOC_Os01g16430, LOC_Os03g25050, LOC_Os12g37939, LOC_Os01g05960, LOC_Os03g46310,
LOC_Os01g55510, LOC_Os01g60190, LOC_Os04g21600, LOC_Os11g06720, LOC_Os06g19750, LOC_Os07g43310, LOC_Os03g21370, LOC_Os10g42860, LOC_Os11g28480, LOC_Os03g56260, LOC_Os09g24700, LOC_Os11g05050, LOC_Os07g39350, LOC_Os10g24900, LOC_Os10g30300, LOC_Os05g34210, LOC_Os10g10080, LOC_Os07g32450, LOC_Os03g53650, LOC_Os05g02060, LOC_Os02g49980, LOC_Os10g35110, LOC_Os05g43790, LOC_Os01g47080, LOC_Os01g70980,
LOC_Os01g55870, LOC_Os06g43570, LOC_Os05g11910, LOC_Os04g42840, LOC_Os01g67950, LOC_Os07g06990, LOC_Os04g57310, LOC_Os09g07350, LOC_Os02g05630, LOC_Os02g05930, LOC_Os09g23370, LOC_Os04g50990, LOC_Os03g61630, LOC_Os06g47970, LOC_Os04g56760, LOC_Os01g66050, LOC_Os04g57930, LOC_Os10g30054, LOC_Os01g24030, LOC_Os05g02520, LOC_Os03g29250, LOC_Os09g36100, LOC_Os02g37430, LOC_Os04g10240, LOC_Os12g16720,
LOC_Os06g04390, LOC_Os04g51770, LOC_Os09g01690, LOC_Os04g44430, LOC_Os03g63020, LOC_Os04g41870, LOC_Os12g17600, LOC_Os11g10100, LOC_Os07g12510, LOC_Os12g13170, LOC_Os03g04440, LOC_Os01g07730, LOC_Os01g32300, LOC_Os09g15480, LOC_Os01g03030, LOC_Os09g33510, LOC_Os02g03610, LOC_Os02g39830, LOC_Os11g47590, LOC_Os03g50510, LOC_Os09g08390, LOC_Os06g44170, LOC_Os03g59480, LOC_Os09g25070, LOC_Os12g31850,
LOC_Os03g19560, LOC_Os06g16919, LOC_Os12g03470, LOC_Os05g37140, LOC_Os08g45220, LOC_Os09g31040, LOC_Os02g51414, LOC_Os01g54600, LOC_Os09g04730, LOC_Os08g22852, LOC_Os08g33440, LOC_Os05g11810, LOC_Os03g51520, LOC_Os03g24600, LOC_Os12g31780, LOC_Os02g50000, LOC_Os01g64650, LOC_Os04g49540, LOC_Os04g39440, LOC_Os03g10700, LOC_Os11g24070, LOC_Os01g39010, LOC_Os01g41710, LOC_Os01g17150, LOC_Os03g51650,
LOC_Os01g16900, LOC_Os04g52400, LOC_Os05g31290, LOC_Os03g52370, LOC_Os02g10760, LOC_Os01g21310, LOC_Os04g42760, LOC_Os01g02150, LOC_Os04g58860, LOC_Os04g51690, LOC_Os05g11560, LOC_Os02g47880, LOC_Os01g15830, LOC_Os02g52140, LOC_Os04g48380, LOC_Os08g44950, LOC_Os05g13940, LOC_Os02g04160, LOC_Os01g71790, LOC_Os04g14790, LOC_Os04g58560, LOC_Os01g65692, LOC_Os03g26870, LOC_Os02g39890, LOC_Os01g25880,
LOC_Os01g48770, LOC_Os12g03090, LOC_Os03g11210, LOC_Os09g27030, LOC_Os01g10400, LOC_Os03g45250, LOC_Os03g11320, LOC_Os01g10340, LOC_Os03g27450, LOC_Os01g22490, LOC_Os05g44200, LOC_Os01g74300, LOC_Os10g41400, LOC_Os07g48820, LOC_Os02g34884, LOC_Os02g36530, LOC_Os05g07940, LOC_Os03g43650, LOC_Os02g09960, LOC_Os01g58390, LOC_Os07g48160, LOC_Os12g18560, LOC_Os01g70200, LOC_Os04g40190, LOC_Os03g63380,
LOC_Os03g07150, LOC_Os03g17990, LOC_Os04g45070, LOC_Os07g32730, LOC_Os08g14640, LOC_Os01g47690, LOC_Os04g09570, LOC_Os06g04030, LOC_Os07g15959, LOC_Os05g08960, LOC_Os04g56646, LOC_Os08g43540, LOC_Os01g21440, LOC_Os02g55640, LOC_Os06g08280, LOC_Os01g48810, LOC_Os03g08310, LOC_Os05g01262, LOC_Os12g31490, LOC_Os07g27490, LOC_Os03g19059, LOC_Os08g43550, LOC_Os08g18044, LOC_Os06g47470, LOC_Os09g10274,
LOC_Os04g34600, LOC_Os06g13180, LOC_Os07g41600, LOC_Os09g02814, LOC_Os07g41340, LOC_Os10g35000, LOC_Os05g15850, LOC_Os04g20590, LOC_Os04g47310, LOC_Os11g28340, LOC_Os05g34830, LOC_Os02g21460, LOC_Os03g11310, LOC_Os10g26690, LOC_Os12g21798, LOC_Os03g22800, LOC_Os07g44070, LOC_Os10g30150, LOC_Os01g60020, LOC_Os10g32580, LOC_Os01g40650, LOC_Os05g15230, LOC_Os05g34650, LOC_Os08g44280, LOC_Os08g38460,
LOC_Os07g35140, LOC_Os01g60270, LOC_Os02g55200, LOC_Os06g03520, LOC_Os09g11240, LOC_Os03g53150, LOC_Os05g27790, LOC_Os02g39580, LOC_Os04g28180, LOC_Os12g36640, LOC_Os01g60110, LOC_Os05g25040, LOC_Os05g19150, LOC_Os03g02270, LOC_Os08g33630, LOC_Os10g32520, LOC_Os03g15920, LOC_Os10g22590, LOC_Os10g34520, LOC_Os03g13170, LOC_Os09g38920, LOC_Os02g17280, LOC_Os01g43090, LOC_Os03g45220, LOC_Os02g52780,
LOC_Os04g40730, LOC_Os03g60530, LOC_Os07g42640, LOC_Os03g57890, LOC_Os02g08010, LOC_Os03g14730, LOC_Os10g23220, LOC_Os08g06520, LOC_Os03g17980, LOC_Os04g31520, LOC_Os01g16010, LOC_Os07g31130, LOC_Os02g02480, LOC_Os03g49150, LOC_Os02g14170, LOC_Os02g36340, LOC_Os03g03390, LOC_Os03g57310, LOC_Os04g57210, LOC_Os06g10880, LOC_Os02g12490, LOC_Os03g56300, LOC_Os06g06030, LOC_Os04g35220, LOC_Os07g30220,
LOC_Os04g45750, LOC_Os04g55410, LOC_Os02g14929, LOC_Os08g43400, LOC_Os03g28080, LOC_Os02g38060, LOC_Os12g35610, LOC_Os02g35039, LOC_Os01g21160, LOC_Os02g48870, LOC_Os09g32274, LOC_Os04g20280, LOC_Os02g52550, LOC_Os01g34620, LOC_Os08g42730, LOC_Os03g13460, LOC_Os05g02530, LOC_Os02g51970, LOC_Os03g10200, LOC_Os12g20390, LOC_Os06g40060, LOC_Os12g42876, LOC_Os03g18150, LOC_Os11g08210, LOC_Os12g41630,
LOC_Os03g03910, LOC_Os05g29790, LOC_Os01g01620, LOC_Os02g32750, LOC_Os09g35030, LOC_Os03g11060, LOC_Os02g25060, LOC_Os12g09620, LOC_Os03g60880, LOC_Os07g46380, LOC_Os05g02990, LOC_Os08g34720, LOC_Os03g27820, LOC_Os05g23620, LOC_Os03g28389, LOC_Os01g70770, LOC_Os11g29290, LOC_Os03g11910, LOC_Os01g22500, LOC_Os04g49550, LOC_Os02g25780, LOC_Os10g17280, LOC_Os06g51150, LOC_Os10g05950, LOC_Os08g43370,
LOC_Os02g14059, LOC_Os12g27930, LOC_Os03g45280, LOC_Os04g04020, LOC_Os10g32810, LOC_Os12g24490, LOC_Os03g05570, LOC_Os07g32710, LOC_Os06g50370, LOC_Os06g13100, LOC_Os07g39620, LOC_Os04g33240, LOC_Os12g44020, LOC_Os02g56250, LOC_Os09g20024, LOC_Os03g20380, LOC_Os03g03130, LOC_Os10g42410, LOC_Os05g38040, LOC_Os02g51430, LOC_Os04g55240, LOC_Os01g56420, LOC_Os11g26910, LOC_Os09g29100, LOC_Os01g62200

Cell type: leaf epidermis, leaf
Plant Ontology: PO:0006016
